Organism: Mus musculus
Source: Rat Genome Database disease ontology annotations
Evidence codes: IAGP association of genotype and phenotype; ISO sequence orthology

Genes annotated directly (1):
- Gli3 (GLI-Kruppel family member GLI3): IAGP from MouseDO; ISO from OMIM; ISO from CTD PMID:10441342; 5 more

Disease: Greig cephalopolysyndactyly syndrome
An acrocephalosyndactylia that has material basis in mutation in the GLI3 gene which results in abnormal development located in limb, located in head, located in face.
Identifier: DOID:14761
Synonyms: cephalopolysyndactyly syndrome; GCPS; Greig cephalopolysyndactyly (GCPS) syndrome; Greig syndrome; polysyndactyly with peculiar skull shape; polysyndactyly with peculiars skull shape
Parent terms: is a autosomal dominant disease; is a acrocephalosyndactylia; is a syndrome
